Lymphoid cell, Lymphoid tissue
Mus musculus, CellMarker 2.0

Cell Ontology: CL:0001065
Papers: Capillary cell-type specialization in the alveolus. Nature 2020 (PMID 33057196)
Tissue: Lymphoid tissue
Condition: normal

Marker genes (2):
- Pdpn (podoplanin): experiment (PMID 33057196)
- Prox1 (prospero homeobox 1): experiment (PMID 33057196)
